Organism: Drosophila melanogaster
Source: Alliance of Genome Resources curated wild-type expression

Genes expressed here (11):
- abd-A: (embryonic stage, protein expression) PMID:1680047
- bs (blistered): (embryonic stage 16, RNA in situ) PMID:7600954; (embryonic stage 16, immunohistochemistry) PMID:7600954; 6 more
- gsb (gooseberry): (embryonic stage 17, RNA in situ) PMID:3123319; (embryonic stage 5, RNA in situ) PMID:3123319; 16 more
- lab (labial): (embryonic stage, RNA in situ) PMID:1360402
- lbe (ladybird early): (embryonic stage 13, RNA in situ) PMID:9006070; (embryonic stage 13, immunohistochemistry) PMID:9006070; 8 more
- lbl (ladybird late): (late extended germ band stage, RNA in situ) PMID:9006070; (late extended germ band stage, immunohistochemistry) PMID:9006070; 8 more
- nub (nubbin): (embryonic stage 13, RNA in situ) PMID:1685891; (embryonic stage 12, RNA in situ) PMID:1685891
- pdm2 (POU domain protein 2): (embryonic stage 12, RNA in situ) PMID:1685891; (embryonic stage 13, RNA in situ) PMID:1685891
- tsh (teashirt): (embryonic stage 13, RNA in situ) PMID:1360402; (embryonic stage 11, in situ reporter) PMID:28305845; 7 more
- Wnt2 (Wnt oncogene analog 2): (embryonic stage 10, northern) PMID:1425336; (embryonic stage 11, northern) PMID:1425336
- y (yellow): (embryonic stage 16, protein expression) PMID:1465112

Further genes annotated to more specific terms (24):
- Ptx1 (Ptx1)
- nSyb (neuronal Synaptobrevin)
- T48 (Transcript 48)
- CdGAPr (Cd GTPase activating protein-related)
- Antp (Antennapedia)
- dpp (decapentaplegic)
- FMRFaR (FMRFamide Receptor)
- e (ebony)
- al (aristaless)
- unpg (unplugged)
- slou (slouch)
- htl (heartless)
- eve (even skipped)
- nau (nautilus)
- Ubx (Ultrabithorax)
- alien (alien)
- vvl (ventral veins lacking)
- pros (prospero)
- cora (coracle)
- Tl (Toll)
- en (engrailed)
- ap (apterous)
- Con (Connectin)
- Act79B (Actin 79B)

Structure: abdominal segment 1
Most anterior segment of the abdomen.
Identifier: FBbt:00000022
Parent terms: is a anterior abdominal segment
Child terms with annotated genes: embryonic abdominal segment 1 (9); larval abdominal segment 1 (14); adult abdominal segment 1 (1); abdominal segment 1 anterior compartment (1); abdominal segment 1 posterior compartment (1)
